vesicle-mediated transport to the plasma membrane
Homo sapiens, Gene Ontology annotations

The directed movement of substances to the plasma membrane in transport vesicles that fuse with the plasma membrane by exocytosis.

Identifier: GO:0098876
Parent terms: is a vesicle-mediated transport; is a localization within membrane
Child terms with annotated genes: Golgi to plasma membrane transport (57); endocytic recycling (99); neurotransmitter receptor transport to plasma membrane (11)
Aspect: biological process
Evidence codes: IDA direct assay; IEA electronic annotation; IMP mutant phenotype; ISS sequence or structural similarity

Genes annotated directly (10):
- DEF6 (DEF6 guanine nucleotide exchange factor): involved in, IMP PMID:31308374
- MIA2 (MIA SH3 domain ER export factor 2): involved in, IMP PMID:21525241
- STX7 (syntaxin 7): involved in, IDA PMID:18570918
- VTI1B (vesicle transport through interaction with t-SNAREs 1B): involved in, IDA PMID:18570918
- CATSPERT (catsper channel auxiliary subunit tau): involved in, ISS
- VAMP8 (vesicle associated membrane protein 8): involved in, IDA PMID:18570918
- VAMP4 (vesicle associated membrane protein 4): involved in, IEA
- STX8 (syntaxin 8): involved in, IDA PMID:18570918
- CAPN10 (calpain 10): acts upstream of positive effect, ISS PMID:12974673
- SEC16A (SEC16 homolog A, endoplasmic reticulum export factor): involved in, IEA

Further genes annotated to more specific terms (146):
ACAP2, AMN, ANK3, ANKRD27, ANKRD50, ARF6, ARFGEF2, ARFRP1, ARL3, ARL4C, ATP6AP1, BBS1, BBS2, BLTP1, BLZF1, CCDC22, CCDC93, CEP19, CMTM6, COMMD1, COMMD10, COMMD2, COMMD3, COMMD4, COMMD5,
COMMD6, COMMD7, COMMD8, COMMD9, DENND10, DENND1A, DENND1B, DENND1C, DNAJC13, DYNC1LI1, EHBP1, EHBP1L1, EHD1, EHD2, EHD3, EHD4, EIPR1, ENTR1, EPS15, EXOC1, EXOC2, EXOC4, EXOC6, EXOC6B, EXOC8,
GGA1, GGA2, GGA3, GOLGA4, GOLGA7, GOLPH3, GOLPH3L, GOPC, GRIP1, GRIP2, HGS, KIF13A, KRT18, LLGL1, LLGL2, LMTK2, LRRC7, MACF1, MICALL1, MICALL2, MYO1D, NSF, NSG1, OPTN, OSBPL5,
PHAF1, PREPL, PTPN23, RAB10, RAB11A, RAB11B, RAB11FIP3, RAB11FIP4, RAB12, RAB13, RAB14, RAB17, RAB26, RAB31, RAB34, RAB35, RAB3IP, RAB7A, RAB8A, RAB8B, RABEP1, SACM1L, SCRIB, SEC23A, SNAP23,
SNF8, SNX12, SNX17, SNX27, SNX3, SNX30, SNX31, SNX4, SNX7, SORL1, SORT1, SPTBN1, STEAP2, STX12, STX16, STX3, STX6, STXBP5, STXBP5L, SYS1, TM9SF4, TRARG1, VAMP2, VAMP5, VAMP7,
VPS13B, VPS26A, VPS26B, VPS26C, VPS29, VPS35, VPS35L, VPS39, VPS50, VPS51, VPS52, VPS53, VPS54, VTI1A, WASH2P, WASH3P, WASH4P, WASH6P, WASHC1, WASHC2C, WIPF3
